Disease: congenital myasthenic syndrome 11
Species: Caenorhabditis elegans
Database: Alliance of Genome Resources disease annotations
Description: A congenital myasthenic syndrome characterized by autosomal recessive inheritance of low amplitude of the miniature endplate potential and current resulting from deficiency of Acetylcholine Receptor (AChR) at the endplate that has material basis in homozygous or compound heterozygous mutation in the RAPSN gene on chromosome 11p11.
Identifier: DOID:0110675
Synonyms: CMS11; CMS1E; CMS IE; congenital myasthenic syndrome 11 associated with acetylcholine receptor deficiency; congenital myasthenic syndrome 1E; congenital myasthenic syndrome IE
Parent terms: is a autosomal recessive disease; is a congenital myasthenic syndrome; is a Congenital Myasthenic Syndrome, with Facial Dysmorphism, associated with Acetylcholine Receptor Deficiency
Evidence codes: IEA electronic annotation

Associated genes (1):
- rpy-1 (43 kDa receptor-associated protein of the synapse homolog): implicated via orthology, IEA based on RAPSN (Hsa), Rapsn (Mmu)
